regulation of proteasome assembly
Rattus norvegicus, Gene Ontology annotations

Any process that modulates the rate, frequency, or extent of the aggregation, arrangement and bonding together of a mature, active proteasome complex.

Identifier: GO:0090364
Parent terms: is a regulation of protein-containing complex assembly
Regulates: regulates proteasome assembly
Aspect: biological process
Evidence codes: IBA biological aspect of ancestor; IEA electronic annotation; ISO sequence orthology

Genes annotated directly (1):
- Ublcp1 (ubiquitin-like domain containing CTD phosphatase 1): involved in, IEA; IBA; ISO
